oxaloacetate metabolic process
Xenopus laevis, Gene Ontology annotations

The chemical reactions and pathways involving oxaloacetate, the anion of oxobutanedioic acid, an important intermediate in metabolism, especially as a component of the TCA cycle.

Identifier: GO:0006107
Synonyms: oxaloacetate metabolism
Parent terms: is a dicarboxylic acid metabolic process
Aspect: biological process
Evidence codes: IEA electronic annotation; ISS sequence or structural similarity

Genes annotated directly (1):
- fahd2a.L (fumarylacetoacetate hydrolase domain containing 2A L homeolog): acts upstream of or within, ISS; IEA
